# Mediodorsal nucleus of the thalamus, lateral part

Organism: Mus musculus
Source: Enrichr library Allen Brain Atlas
Set type: genes expressed above or below the brain average in a brain structure
Resource: http://www.brain-map.org/

Up-regulated or higher (301):
Abhd12b Acsl3 Adamts19 Adarb1 Adarb2 Adgra1 Adgrf1 Adra2b Afap1 Agfg1 Amotl1 Amt Anapc7 Ankrd34c Aoc3 Apbb2 Apol6 Aqp2 Arhgef5 Arl3 Arsj Asf1a Atp10a Atp11a Atp11c
Avpi1 Axin2 B4galt5 Bmal1 Bok C11ORF65 C11ORF88 C12ORF45 C15ORF26 C1ql4 C1qtnf6 C2ORF88 C9ORF142 Cacna1c Cacna1g Cacng5 Ccdc134 Ccdc136 Ccdc18 Cdkl1 Ces5a Chrna4 Chst10 Chst11 CHST6
Chst8 Clmn Cnksr3 Cntn4 Col12a1 Col2a1 Colec11 Creg1 Ctnnb1 Ctnnd1 Ctrc Cwh43 Cxcl5 Ddah1 Ddhd1 Cit Dhx35 Dnajc25 Dsg3 Dus4l Elf1 Elmo1 Eml1 Eml3 Endou
Entrep1 Epha1 Epha8 Ero1b Esyt2 F2r Fabp1 Fam110b Fam20c Far2 Fem1c Fhdc1 Flnb Fryl Gabra4 Gabrb2 Gabrd Galnt17 Gbe1 Gbx2 Rgs16 Gdf11 Gdpd5 Gjc1 Gkn2
Gnb3 Gpat2 Gpr12 Gpr153 Gpr4 Grid2ip Grk5 Grm1 Gss Gsto2 Gtf2ird1 Gtsf1 Hip1r Hjv Hoxa2 Hrh3 Iah1 Id4 Ifnb1 Igf1r Il15ra Inpp4b Inpp5a Irag1 Irf8
Irs2 Kcna4 Kcnc2 Kcnip4 Kcnj12 Kitl L1cam Lef1 LHFP LOC100506944 Loxl2 Lrp10 Lrrtm1 Lrtm2 Lsm6 Ly6g6c Lypd6 Maob Map3k8 Marco Matcap1 Mcub Megf9 Mgat5b Mgst2
Mical2 Mif4gd Mospd2 Mrps28 Myo1b Myo3b Myo5c Nanos3 Ndor1 Neb Necab1 Nfatc1 Nin Nrip3 Nt5dc3 Ntng1 Oc90 Olr1 Opn3 Oprm1 Or14j1 Or4c3 Or6n1 Osbpl3 Osbpl5
Otx2 Pakap Pappa2 Paqr8 Pard6a Pax1 Pcdha5 Pcdhgc3 Pcolce Pde7b Pdp1 Phactr4 Phlpp1 Plcb4 Plekha7 Plekhg1 Plpp4 Pmvk Ppp2r5d Ppp4r4 Prc1 Prkcd Prkch Prkg2 Prom2
Prox1 Prr11 Pstpip1 Ptpn3 Ptpn4 Rab37 Rab3c Rad50 Ramp3 Rasl11a Rbfox1 Rbms1 Rcsd1 Retreg1 Rgs8 Rhbdd3 Rhobtb3 Rims2 Rims3 Ripk4 Rnf220 Rora Rorb Rreb1 Rspo1
Samd5 Scai Scarf1 Sdk2 Secisbp2l Sema4g Septin10 Sh3d19 Shc1 Shc3 Shisa9 Shisal1 Slc23a2 Slc29a1 SLC35E2B Slc7a13 Slitrk6 Smad2 Sntb1 Snx29 Socs6 Sptlc2 Srgap1 St3gal4 St6galnac1
Stard6 Stox1 Stxbp4 Sun2 Susd3 Syt9 Taf1 Tafa4 Tanc1 Tbc1d25 Tbck Tcf7l2 Tecta Tektl1 Timp3 Tlcd4 Tlk2 Tln2 Tlr9 Tmem131 Tmem163 Tmprss15 Tmprss3 Tnnt1 Togaram2
Top3a Trpc3 Trpm6 Trpv4 Tspan14 Ttc19 Ube2e3 Umodl1 Uros UTP14C Vangl1 Vhl Wnk2 Wnt4 Xkr9 Xrra1 Xylt2 Ybey Zap70 Zcchc3 Zdhhc22 Zfhx3 Zfp423 Zfp579 Zfp804a
Zmat4

Down-regulated or lower (300):
Adam33, Adat2, Adcy3, Adgrl2, Afdn, Aff4, Agtr1a, Alcam, Aplnr, Apoc2, Arhgap22, Arl5b, Arnt2, Art5, Arx, Asphd2, Atp13a3, Atp2b4, Atp8a1, AW554918, B4galt6, Bach1, Bdkrb1, Best2, Brd8,
Bscl2, C15ORF39, C17ORF62, C5ar1, Cabp7, Hpca, Cacna1h, Cblc, Cckar, Cd200r1, Cdk2ap1, Cdkn2b, Cdkn2c, Cdx2, Chst15, Clip4, Cmtm3, Cnr1, Col6a1, Col6a2, Coq4, Crh, Crhr1, Crtac1, Crybb1,
Csk, Cygb, Dgkd, Dhcr7, Dhrs7, Dkkl1, Dlg2, Dnajb12, Dner, Dok5, Dpf2, Dpysl4, Dscam, Dtnbp1, E2f3, Ell3, Elmod1, Entpd6, Erap1, Erbb2, Erbb4, Etv3, Faim, Fam135b, Fgl2,
Fhl5, Fkbp10, FLJ22184, Fosl2, Fscn2, Fstl5, Fundc1, Fuz, Fxyd6, Gad1, Gad2, Galk1, Gins4, Gjd2, Gle1, Glis2, Gmfb, Gna15, Gnaz, Gng11, Gpr171, Gpr37, Gpr85, Grem2, Grpr,
Grxcr2, Gstm4, Gtf2h4, Guca1b, Hcrtr1, Hdac7, Hnmt, Hpcal1, Hsd17b2, Htra1, Ido1, Ids, Igf2bp3, Igsf3, Ilf2, Impa2, Inhbc, Inpp5f, Insyn2a, Ints7, Ipo8, Iqsec3, Itfg1, Izumo1r, Kcnc4,
Kcnip1, Kcnk13, Kcnv2, KIAA0895, Kifc1, Kpna3, L2hgdh, L3mbtl4, Lap3, Leprot, Lias, Lifr, Lime1, Lmo2, Lrrc66, Lrrc69, Lrrtm3, Lsm2, Lxn, Maml3, Mapre1, Marchf4, Mboat7, Mc4r, Mcm3ap,
Mcrip2, Meis2, Mid1ip1, Mlc1, Mpped2, Mrgprx3-ps, Msrb2, Mtf2, Mtfr1, Mthfd2, Mtss2, Muc6, N4bp2l1, Negr1, Neto1, Nfxl1, Ngef, Nova1, Nptx1, Nrap, Nufip1, Nutf2, Olfml2b, Omg, Otud6b,
Oxa1l, Pabpc4, Pard3, Parm1, Pax9, Pcdha7, Pde11a, Penk, Pfkfb3, Phactr1, Phldb1, Phpt1, Pid1, Pipox, Pkia, Pkig, Plaat3, Pnlip, Ppip5k2, Ppp1r7, Prkacb, Rax, Prmt2, Pthlh, Pycr3,
Rabl3, Radil, Rasgef1c, Rasip1, Rassf8, Rbl1, Rbmx2, Rcan1, Reln, Retn, Rgs10, Rimklb, Rnf128, Rnf213, Rpp25, Rps12, Rps19, Rps20, Rps6ka6, Rrp36, Rtl5, Ryr2, Samd4, Scamp3, Scg3,
Sclt1, Sdf2, Sla, Septin14, Serpini1, Sgcd, Sgpp1, Sigmar1, Ski, Slc16a14, Slc16a4, Slc16a6, Slc19a2, Slc22a13, Slc22a5, Slc26a8, Slc27a2, Slc2a5, Slc32a1, Slc35a4, Slc35b2, Slc35f1, Slc5a3, Slc6a1, Slc9a6,
Soat2, Socs5, Sorcs1, Spns2, Srgap3, Srpra, Ssbp2, Ssh2, Sst, Stac2, Syn3, Taf4b, Taf5, Tent5a, Terf2ip, Tfap2a, Tgm6, Timm50, Tle3, Tmeff1, Tmem100, Tmem125, Tmem128, Tmem218, Tmprss11d,
Tmprss6, Tmt1b, Tnfrsf12a, Tnpo1, Top2b, Traf3ip3, Trappc2l, Trerf1, Trpc7, Tulp4, Ubash3b, Ugdh, Ugp2, Usp25, Vamp4, Vgll4, Vkorc1l1, Washc1, Wdr18, Xirp1, Xk, Zdhhc20, Zfp202, Zfp354a, Zg16
